Chloroquine
Homo sapiens, Harmonizome dataset HMDB Metabolites of Enzymes

An aminoquinoline that is quinoline which is substituted at position 4 by a [5-(diethylamino)pentan-2-yl]amino group at at position 7 by chlorine. It is used for the treatment of malaria, hepatic amoebiasis, lupus erythematosus, light-sensitive skin eruptions, and rheumatoid arthritis. (Chemical Entities of Biological Interest Ontology, CHEBI_3638)

Link: http://www.hmdb.ca/metabolites/HMDB14746
Set type: metabolite
Association: protein-metabolite associations by manual literature curation
Measurement: association by literature curation

Genes (9):
ABCB1, CYP1A1, CYP2C8, CYP2D6, CYP3A4, CYP3A5, GSTA2, TLR9, TNF
